Organism: Saccharomyces cerevisiae S288C
Source: Gene Ontology annotations
Aspect: molecular function
Evidence codes: IBA biological aspect of ancestor; IDA direct assay; IEA electronic annotation; IMP mutant phenotype; RCA reviewed computational analysis

Genes annotated directly (1):
- FMN1: enables, IDA PMID:10887197; IMP PMID:10887197; IDA PMID:12614612; IEA; 2 more

GO term: riboflavin kinase activity
Catalysis of the reaction: ATP + riboflavin = ADP + FMN + 2 H+.
Identifier: GO:0008531
Parent terms: is a kinase activity; is a phosphotransferase activity, alcohol group as acceptor
